GO term: outer membrane-bounded periplasmic space
Species: Escherichia coli K-12
Database: Gene Ontology annotations
Description: The region between the inner (cytoplasmic or plasma) membrane and outer membrane of organisms with two membranes such as Gram negative bacteria. These periplasmic spaces are relatively thick and contain a thin peptidoglycan layer (PGL), also referred to as a thin cell wall.
Identifier: GO:0030288
Synonyms: outer membrane bounded periplasmic space; outer membrane-enclosed periplasmic space
Parent terms: is a periplasmic space; part of cell envelope
Aspect: cellular component
Evidence codes: EXP inferred from experiment; IBA biological aspect of ancestor; IDA direct assay; IEA electronic annotation; IGI genetic interaction; IMP mutant phenotype; ISM sequence model; NAS non-traceable author statement; RCA reviewed computational analysis; TAS traceable author statement

Genes annotated directly (176):
- pdeC: located in, RCA PMID:29514851
- nikA: is active in, IBA | located in, IDA PMID:15911532; IEA; ISM PMID:7934931
- kdpD: located in, IDA PMID:7499326
- acrA: located in, IDA PMID:8407802; IDA PMID:9878415
- yobA: located in, IDA PMID:24140104
- araF: is active in, IBA | located in, IDA PMID:15911532; IDA PMID:24140104; IDA PMID:2445995; IDA PMID:338992
- surA: is active in, IBA | located in, IDA PMID:15911532; IDA PMID:24140104; IDA PMID:8985185; IEA
- treA: located in, IDA PMID:2820965
- marB: located in, IDA PMID:23710538
- fimC: is active in, IBA | located in, IDA PMID:1363735; IEA
- xylF (xylose ABC transporter periplasmic binding protein): is active in, IBA | located in, IDA PMID:24140104; IDA PMID:7037773
- artJ: is active in, IBA | located in, IDA PMID:8801422; IEA
- aphA: located in, IDA PMID:24140104; IDA PMID:8013875; IEA
- lnt: located in, IDA PMID:15513925
- gltI: is active in, IBA | located in, IDA PMID:1091635; IDA PMID:15911532; IDA PMID:236016; IDA PMID:24140104
- pqiB: located in, IDA PMID:27795327
- yjcS: is active in, IBA | located in, IDA PMID:25066955
- proX: located in, IDA PMID:2949137; IDA PMID:3305496
- glnH: is active in, IBA | located in, IDA PMID:15911532; IDA PMID:24140104; IDA PMID:3027504; IEA
- ppiA: is active in, IBA | located in, IDA PMID:2190212; IDA PMID:24140104
- torC: located in, IDA PMID:11056172; IDA PMID:2512991
- oppA: is active in, IBA | located in, IDA PMID:10806384; IDA PMID:15911532; IDA PMID:21983341; IDA PMID:24140104; 1 more
- ompA (outer membrane protein A): located in, IDA PMID:25135663
- ftsP: is active in, IBA | located in, IDA PMID:10593889; IDA PMID:15911532; IDA PMID:24140104; IEA
- degP: located in, IDA PMID:10417648; IDA PMID:10517331; IDA PMID:9083020
- cusB: is active in, IBA | located in, IDA PMID:19695261
- pqqL: located in, IDA PMID:31613892
- tesA: is active in, IBA | located in, IDA PMID:24140104; IDA PMID:8432696
- glrK: located in, ISM PMID:27371359
- ugpB: located in, IDA PMID:15911532; IDA PMID:387762; IDA PMID:6281238; IEA
- ybaV: located in, IDA PMID:25491382; RCA PMID:23131563
- dcp: located in, IDA PMID:216006
- spy: is active in, IBA | located in, IDA PMID:9068658
- mepK: is active in, IBA | located in, IDA PMID:30940749
- appA: is active in, IBA | located in, IDA PMID:378222; IDA PMID:6993224; IDA PMID:8387749
- zraP: located in, IDA PMID:9694902
- hdeA: located in, IDA PMID:9298646; IEA; RCA PMID:8455549
- malS: located in, IDA PMID:24140104; IDA PMID:3005273
- alsB: is active in, IBA | located in, IDA PMID:24140104; IDA PMID:9401019
- ydcS: is active in, IBA | located in, IDA PMID:15911532; IDA PMID:24140104; IEA
- ygiW: located in, EXP PMID:16352602; RCA PMID:15178340
- mlaC: is active in, IBA | located in, IDA PMID:15911532
- hdeB: located in, IDA PMID:17085547
- pqiC: located in, IDA PMID:27795327
- eco: is active in, IBA | located in, IDA PMID:15911532; IDA PMID:24140104; IDA PMID:6411724
- evgS: located in, ISM PMID:24995530
- paoA: located in, IDA PMID:17218314
- malM: located in, IDA PMID:24140104
- bepA: located in, TAS PMID:22491786
- artI: is active in, IBA | located in, IDA PMID:15911532; IDA PMID:24140104; IDA PMID:8801422; IEA
- modA: is active in, IBA | located in, IDA PMID:15911532; IDA PMID:24140104; IDA PMID:8576221; ISM PMID:7665460; 1 more
- efeB: located in, IDA PMID:16551627
- opgD (glucans biosynthesis protein D): is active in, IBA | located in, IDA PMID:15911532; IDA PMID:17218314; IDA PMID:24140104
- ggt: located in, IDA PMID:2877975
- fliF (flagellar basal-body MS-ring and collar protein): located in, ISM PMID:26925337
- fkpA: located in, IDA PMID:15911532; IDA PMID:24140104
- mltG: located in, ISM PMID:26507882
- thiB (thiamine ABC transporter periplasmic binding protein): is active in, IBA | located in, IDA PMID:4945201; IEA
- mltA: located in, TAS PMID:15174130
- dcuS: located in, IDA PMID:9973351
- mppA: is active in, IBA | located in, IDA PMID:15911532; IDA PMID:24140104; IEA
- qseG: located in, IDA PMID:30040820
- nrfA: is active in, IBA | located in, IDA PMID:5338848; IEA
- bglX: is active in, IBA | located in, IDA PMID:15911532; IDA PMID:24140104; IDA PMID:8757730
- lptC: is active in, IBA | located in, IDA PMID:20720015
- lolC: located in, IDA PMID:19809197
- mrdA: located in, ISM PMID:3533535
- btuF: located in, IDA PMID:11790740
- pdeN: located in, RCA PMID:29514851
- amiB: is active in, IBA | located in, RCA PMID:12787347
- letB: located in, IDA PMID:27795327
- amiA: is active in, IBA | located in, IDA PMID:12787348; ISM PMID:12787347; ISM PMID:12787348
- gltF: located in, IDA PMID:10481090
- pspE (thiosulfate sulfurtransferase PspE): located in, IDA PMID:1712397; IDA PMID:24140104
- fhuD: is active in, IBA | located in, IDA PMID:2549374
- rcsF: located in, IDA PMID:16740933
- dsbC: is active in, IBA | located in, IDA PMID:15911532; IDA PMID:24140104; NAS PMID:8168498
- fdnG: located in, IDA PMID:11929547
- yncE: located in, IGI with secB PMID:16352602
- ydeN: located in, IDA PMID:15911532
- osmF: located in, RCA PMID:14702297
- dacC: located in, IDA PMID:1447130; IEA
- mltC: located in, TAS PMID:15174130
- dppA: is active in, IBA | located in, IDA PMID:10806384; IDA PMID:15911532; EXP PMID:1702779; IDA PMID:1956284; 2 more
- osmY: located in, IDA PMID:1317380; IDA PMID:15911532; IDA PMID:24140104
- cpdB: is active in, IBA | located in, IDA PMID:15911532; IDA PMID:24140104; IDA PMID:3005231
- tauA: located in, ISM PMID:8808933
- phoA: located in, IDA PMID:14269305
- rna: located in, IDA PMID:5319839
- livK: is active in, IBA | located in, IDA PMID:15911532; IEA
- iap: located in, IDA PMID:12139474
- cueO: is active in, IBA | located in, IDA PMID:11527384; IDA PMID:24140104
- ssuA: located in, RCA PMID:10506196
- lptA: is active in, IBA | located in, IDA PMID:15911532; IDA PMID:17056748; IDA PMID:18480051; IDA PMID:24140104
- livJ: is active in, IBA | located in, IDA PMID:15911532; IEA; ISM PMID:3891753
- hyaB: located in, IDA PMID:23260654
- lpp: located in, IDA PMID:21219470
- tcyJ (cystine ABC transporter periplasmic binding protein): located in, IDA PMID:15911532; IDA PMID:24140104; IDA PMID:8550423; IEA
- nanM: located in, IDA PMID:18063573; IDA PMID:24140104
- yejA (oligopeptide ABC transporter periplasmic binding protein YejA): is active in, IBA | located in, IDA PMID:17309111; IDA PMID:24140104; IEA
- ytfQ: is active in, IBA | located in, IDA PMID:15911532; IDA PMID:24140104; RCA PMID:9593292
- emrA: located in, IDA PMID:1409590; ISM PMID:12482849
- slt: located in, IDA PMID:15911532; IDA PMID:24140104
- cpoB: located in, IDA PMID:8763928; IEA
- sbp: is active in, IBA | located in, IDA PMID:2002055
- dsbA: is active in, IBA | located in, IDA PMID:15911532; IDA PMID:1934062; IDA PMID:24140104
- paoC: located in, NAS PMID:19368556
- pliG: located in, IDA PMID:20734102
- pstS: located in, IDA PMID:6321434
- agp: is active in, IBA | located in, IDA PMID:15911532; IDA PMID:24140104; IDA PMID:2844729
- skp: located in, IDA PMID:10455120; IDA PMID:1838129; IDA PMID:8730870
- fecB: is active in, IBA | located in, ISM PMID:2651410
- mltB: located in, TAS PMID:15174130
- dsbG: is active in, IBA | located in, IDA PMID:9383195
- rseB: is active in, IBA | located in, IDA PMID:9159522
- csgI: is active in, IBA | located in, IDA PMID:36901788
- argT: is active in, IBA | located in, IDA PMID:9298646; IEA
- ivy: located in, IDA PMID:15911532; IDA PMID:17309111; IDA PMID:24140104
- PBP1Balpha: is active in, IDA PMID:3330753; IBA
- ptrA: located in, IDA PMID:15911532; IDA PMID:24140104; IDA PMID:7037737
- fepB: is active in, IBA | located in, IDA PMID:2956250; IDA PMID:3011753
- ushA: is active in, IBA | located in, IMP PMID:11802543; IDA PMID:3012467; IDA PMID:5341266
- prc: is active in, IBA | located in, IDA PMID:1856173
- lolB: located in, IDA PMID:9384574
- cusS: located in, RCA PMID:24948475
- ansB: is active in, IBA | located in, IDA PMID:15911532; IDA PMID:24140104; IDA PMID:4962587
- pdeG: located in, RCA PMID:29514851
- torZ: is active in, IBA | located in, IDA PMID:11004177
- yfiH: located in, IDA PMID:28612943
- pdeB (cyclic di-GMP phosphodiesterase PdeB): located in, RCA PMID:29514851
- sanA: located in, RCA PMID:8550448
- tolB: located in, IDA PMID:10806384; IDA PMID:15911532; IDA PMID:24140104; IDA PMID:2687247; 1 more
- tonB: located in, IDA PMID:1885532; IEA
- degS: located in, IDA PMID:17309111
- cysP: is active in, IBA | located in, IDA PMID:2188959; IDA PMID:24140104
- envZ (sensor histidine kinase EnvZ): located in, IDA PMID:2824492
- msrP: located in, IDA PMID:15355966
- pdeD: located in, RCA PMID:29514851
- zinT (metal-binding protein ZinT): located in, IDA PMID:12480884; IDA PMID:9579078
- ldtB: located in, IDA PMID:15911532
- potF (putrescine ABC transporter periplasmic binding protein): is active in, IBA | located in, IDA PMID:15911532; IDA PMID:8416922; IEA
- gsiB: is active in, IBA | located in, IDA PMID:15911532; IDA PMID:24140104; IEA; RCA PMID:16109926
- sodC: located in, IDA PMID:15911532; IDA PMID:24140104; IDA PMID:7786035; IDA PMID:7929223
- yliI: located in, IDA PMID:16864586
- efeO: located in, IMP PMID:16551627
- ydhX (putative 4Fe-4S ferredoxin-like protein YdhX): located in, IDA PMID:17218314
- amiC: is active in, IBA | located in, IDA PMID:12787347; RCA PMID:12787347
- sapA (putative periplasmic binding protein SapA): located in, IEA; RCA PMID:9593292
- narX: located in, ISM PMID:1508040
- torA: is active in, IBA | located in, IDA PMID:2512991; IDA PMID:8022286
- envC: located in, IDA PMID:15165230
- mglB: is active in, IBA | located in, IDA PMID:15911532; IDA PMID:24140104; IDA PMID:6294056; ISM PMID:1719366
- rbsB: is active in, IBA | located in, IDA PMID:15911532; IDA PMID:24140104
- potD: is active in, IBA | located in, IDA PMID:15911532; IDA PMID:1939142; IDA PMID:24140104; IEA
- ygiS: is active in, IBA | located in, IDA PMID:24140104; IDA PMID:25534751; IEA
- ybcL (periplasmic protein YbcL): is active in, IBA | located in, IDA PMID:11439028
- yceI: located in, RCA PMID:12107143
- asr: located in, IDA PMID:12670971
- ymgD: located in, TAS PMID:27787971
- lolA: is active in, IBA | located in, IDA PMID:15911532; IDA PMID:24140104; IDA PMID:7628437
- malE: located in, IDA PMID:15911532; IDA PMID:2002054; IDA PMID:24140104; IDA PMID:4215651; 1 more
- paoB (aldehyde dehydrogenase, FAD-binding Fe-S subunit): located in, NAS PMID:19368556
- mreC: located in, RCA PMID:15612918
- yebY: located in, IDA PMID:34822841
- chiA: located in, IDA PMID:10760150; IDA PMID:24140104
- rcsC: located in, IDA PMID:2404948
- napA: located in, IDA PMID:10234835; IDA PMID:24140104 | part of, IDA PMID:10234835
- cusF: located in, IMP PMID:12813074
- ydbL: located in, RCA PMID:38748582
- hisJ: is active in, IBA | located in, IDA PMID:15911532; IDA PMID:2668541; IEA
- cpxP: is active in, IBA | located in, IDA PMID:9473036
- dpiB (sensor histidine kinase DpiB): located in, ISM PMID:19202292
- metQ: located in, ISM PMID:12169620
- nrfB: located in, IDA PMID:15280383
- rcnB: located in, IDA PMID:21665978
- dacA: located in, IDA PMID:28900026; IDA PMID:3536487; IEA

Genes annotated directly: is active in, IBA (9):
bisC, opgG, yphF, dmsA, ynfE, ynfF, pbpC, mrcA, ybhB

Genes annotated directly: located in, IEA (9):
ccmG mepA ynjB flgI ampC ycjN csgG gcd yiaO

Genes annotated directly: is active in, IBA | located in, IEA (11):
- ddpA (putative D,D-dipeptide ABC transporter periplasmic binding protein)
- yraI (putative fimbrial chaperone YraI)
- yfcS (putative fimbrial chaperone YfcS)
- yehC (putative fimbrial chaperone YehC)
- yhcA (putative fimbrial chaperone YhcA)
- sfmC (putative fimbrial chaperone SfmC)
- yqiH (putative fimbrial chaperone YqiH)
- elfD (putative fimbrial chaperone ElfD)
- ycbF (putative fimbrial chaperone YcbF)
- yadV (putative fimbrial chaperone YadV)
- ybgP (putative fimbrial chaperone YbgP)

Complexes and other annotated entities (1):
- Trimethylamine-N-oxide reductase TorAC complex: located in, IDA PMID:2512991
